Kinase: ACVR1 (activin A receptor type 1)
Organism: Homo sapiens
Source: KEA3, prePPI library
Content: binding partners predicted by PrePPI

Interacting proteins (1256):
CACNG2, SKOR2, CCND1, TMEM184B, GLIS3, SH3PXD2B, GZF1, MFN2, RNF149, CDK5, PBX1, BCL9L, USP2, TP53, PRDM6, SYK, GSC, CAMK1, PRDM16, DAG1, GDF3, BMPR2, HSPA5, SPRY1, KIT,
PPP2R1A, CRTAP, RPS6KC1, EYA2, GLI3, BTG1, BCL2L1, YWHAQ, ANXA2, STAT5B, FNDC3A, NRBP2, CISH, PARD6B, TFRC, SGCB, RXRG, DLC1, GABPA, SOS1, SOX9, USP9X, MAPK14, PTEN, CNKSR3,
CST3, NEK8, PRKG1, MARK4, OVOL2, GOLGA7, NFKBIZ, CAP1, EFNB1, CDKN2C, AGRN, CEP57, PHB2, PIN1, ATXN1, KALRN, HGS, LHX1, HNRNPAB, PPP6C, CDC37, HDAC4, PLXNA1, EDN1, NRG1,
CSNK2A3, ITGA2, EXT2, NTRK1, LY6E, ZFYVE16, AGT, MEIS1, BMP7, TNFAIP1, TJP1, CUL4A, CDK1, S100A4, AKT3, TTC27, HHEX, BRCA1, FMNL2, ACIN1, HIPK3, ARHGAP5, NPAT, CLK1, CHMP6,
CAV3, DENND1B, EGF, PRKCD, PRKACA, WNT4, VAV2, TRIM28, RASA1, CCN1, AR, SLIT2, SON, SEMA3A, GDNF, SMURF2, GLRA1, GPR132, C1S, VCAN, EIF4A3, BRAF, DDX42, PRKX, ITGB5,
FOXN3, SOCS1, STAT1, CHUK, GADD45A, ELAVL1, HDAC3, SGPL1, MAST4, FZD1, TBX6, BMP2, PDGFRA, CCNG1, ZEB1, AIDA, PBX3, ACVR1B, ALDH1A2, SCYL2, COL5A2, CCND3, TRIB2, TAC1, CD44,
PIK3R1, HOXA5, NOTCH2, TFG, HDAC5, PPARG, PDCD6IP, NUAK2, STK3, NAA15, TAF2, NSD1, FKBP9, CSNK1G1, TAB2, FBXO30, ESRRA, INHBC, BAZ1B, SUFU, WFS1, MYO18A, PLPP1, HMGB1, NTF3,
TSSK6, CEBPA, BMP5, PKIA, EPHB1, PITX2, BAG3, PRP4K, SHB, EGR2, USP15, JUND, CDKL2, EP300, CCN2, YWHAH, IL6R, ITGB1, NEK2, NODAL, CUL3, ZFHX3, CTNND1, IL6ST, PAK5,
BMI1, MET, CDKN2B, EZR, ARL6, AXIN2, RHEBL1, YWHAB, PRKCH, SOCS5, PRRX1, CD2AP, ID4, KL, ILKAP, FCHO1, SOCS6, FKBP5, FOXH1, NCOA6, LRRK1, NMRK2, ASB1, LIMK1, PKN2,
PTK6, CTNNBIP1, SLK, MSX2, MNX1, NUAK1, TSC2, VRK3, RTN4, SHH, EIF2AK4, RBM19, PTN, BIN1, SMAD1, RTTN, SNX13, VWC2, TBX20, HERPUD2, TBCK, FYN, CUL2, SOCS4, ACTN1,
AKIRIN2, RGMB, SOST, FKBP14, SOX8, TGM2, FEM1B, CIT, BMPER, ROR1, HRAS, MITF, RPS6KB1, MED16, STK11, RAD23B, RAB33B, RAB17, TERF1, SMAD3, TXK, KITLG, CREBBP, EPHA5, CCNA1,
RCAN1, VCL, YWHAE, PGR, DIABLO, ACHE, SUPT20H, TCF21, ZFAND5, INVS, NPPC, ACVR2A, BCL10, AMOT, EIF2AK2, C1GALT1, SMAD6, XRCC5, MYLK2, MRTFB, THRA, TSNAX, KRAS, PRKACB, PSKH1,
PIAS2, TNFRSF1A, ZNF354A, SIRT2, ROCK1, RECK, PRKCZ, ENPP1, MAST2, ITGB2, CDC34, ITK, PRDM1, RDH10, CACNB4, GRB10, ASPH, ERCC2, FOXC1, NLK, XIAP, NEK7, CDK18, HOOK1, FGFR4,
AMHR2, TGFBR3, TEAD1, FSTL3, BRSK2, TFAP2A, MAPK9, CBLL1, BTK, NPM1, PLK4, IL6, DCLK2, LMNA, HTT, CYP27B1, RBL2, TESK1, DNAJA3, DAB2, ATF1, RB1CC1, TPT1, JAK2, TAOK2,
KLF10, CHN1, RET, CHEK2, PRKD1, MAP2K4, FOXA2, RNF2, FN1, ROR2, NECTIN2, MYLK, BMP1, CASP8, CCNE2, NEK1, DZIP1, INHA, DVL1, IGSF1, RYK, CDK16, STRADB, SBDS, ITCH,
CDK14, SMAD9, OXT, FGF2, CD63, ALPK3, ATP1B1, STAT5A, PTPRJ, PTK2, PPP2CA, FOS, TPM1, SNTA1, CDC25A, STK17B, NIPBL, PIK3CA, STK26, GNAI3, TWIST1, FGFR3, HOXA11, UBR2, RHOBTB1,
ECE1, PDPK1, NAT8B, CHST11, ERBB3, GFI1B, FLT1, E2F4, PIM1, PAFAH1B1, GLI1, MAPK11, STAT3, YWHAZ, PICK1, AMBN, CDKL1, NEDD4, PAK1, MDM2, CDK2, PDGFRB, ATRN, LCK, CAV1,
FGR, PAK3, CAPN2, GRK2, UHMK1, RIC8A, SPIRE1, NBN, SACK1H, WNT5A, UBP1, EPHA4, PDLIM3, DNAJB6, CCNE1, SKI, BMP6, ROCK2, TAOK1, OTUB1, ECM1, RRAS2, PTGS2, TCF3, NID1,
CDC7, AXIN1, SGK1, MYC, LSM11, GRK1, NRDC, MAFF, EDN3, LRRC17, HDAC1, IHH, TAPT1, APBA3, ANKH, SPARC, AMH, RBPJ, IRAK2, PLK2, GBP2, PDGFA, RUNX2, NREP, IFT172,
CIDEA, UBE2D3, EDNRB, SRF, CCNG2, TESK2, SPRY2, TGFB3, COL1A1, PARD6G, IRS2, RFX3, DCUN1D3, ERN1, CCNA2, GJA1, LNPK, OSMR, VAV3, CER1, MAP1B, GOPC, DGKZ, MAPRE1, TBX3,
NUP133, IGFBP3, RBPMS, HNF1B, MAFG, PDLIM5, IGSF8, MBNL3, MAPRE3, MAP3K5, GDF6, SNCA, BIRC6, WNT6, SOX7, ENG, ZBTB16, CTSK, GDF15, TSSK1B, RIPPLY2, LGR4, PRKD3, PAK6, CAMK2B,
CDK12, TAF4, CELF1, EPHA2, CFI, TTC17, DIPK1A, BMP8B, FER, NF2, NCOR1, LRP6, HIRA, LRP5, PEX3, MAPKAPK3, PAX7, INSR, ITGA5, ERBB4, CDK8, SRC, DCN, COPB1, CCND2,
ANKRD49, DNAJA1, HSPG2, GIPC1, BARD1, SUMO2, TNS3, MAPK10, NTRK3, BMPR1A, TDRD7, CXCL12, OTUD7B, EPS8, MAP3K2, LATS2, ELK3, CALR, NRBP1, NRTN, ITGAV, MARK2, FSTL1, SMAD5, RHOD,
EDNRA, PAK2, LATS1, BMX, PDLIM7, LEFTY2, UBXN1, CDK4, CCNI, APC, IFT88, WNT3A, SKIL, MAP2K5, GATA4, CCL2, DAZAP1, EIF4E, PTK2B, POMK, SLC30A1, EPHA7, MIB1, NKX2-6, ZEB2,
CAV2, CD276, F2R, CLU, MESP1, HIPK2, WEE1, CDK17, AFF4, TIPARP, FBXO3, ENAM, SPEG, PLEKHB1, SIX4, MASP2, F3, FGD6, PLS3, HEMGN, ALG5, CAMK2D, MACF1, MASP1, ADRB2,
GMCL1, SUMO1, FGFR1, MAK, RELA, MINK1, MESD, ECSIT, AJUBA, C1RL, YBX3, SKIC8, NTN4, AEBP1, IL10RB, COL4A1, PRKCE, DICER1, CDK5R1, EREG, TIE1, MAPK7, PLA2G4A, NRP2, IGF1,
LAMA5, CSNK1D, ACVR2B, NDEL1, CASP6, F8, GNA11, PRKCB, OSGIN2, HSPA2, TSHZ3, DMD, RBL1, MAPK12, TRIB3, ARRB1, NKX3-2, IL10, CERT1, PEX13, FBXW7, SKOR1, PLPP3, FNTA, HAND2,
ZMIZ1, MAP3K11, DCAF6, CRKL, DUSP6, ASPN, IFRD1, CDK6, GREM1, IFT52, COL1A2, DOCK7, NOTCH4, UBE3A, TGFBRAP1, FGFR2, PAPSS1, SEMA5A, UGDH, TWIST2, BMP15, NFE2L2, NKX3-1, TOB2, SRGN,
DSTYK, B4GALT1, MECOM, BCL2, HMGB2, MAP4K5, JAK1, ACVR1, PRKCI, SOCS3, GDF7, PTPN11, RB1, DAPK1, SVIL, EID2, ROS1, ATG5, SIRT1, CDH11, LTBP3, CDK13, MED1, GABBR1, ACVR1C,
ADM, NUCLEOLIN, NUDT21, IRS1, RAF1, MED12, STK4, NAB1, RIPK2, LAMC1, CRK, CDK7, CHRDL1, INHBA, TNIK, MED21, PLEKHA1, BRCA2, LIG4, PLXNA2, EIF4EBP1, ACVRL1, STK32B, CCNB1, IKBKB,
AIPL1, ARV1, GNAQ, CUL5, PKMYT1, MKKS, FOXO1, MAPK6, TERF2, PLEK, NRAS, CDH1, PPP2CB, GLI2, HDAC9, SQSTM1, WWOX, TGFBR1, AGAP1, ARAF, TCF7L2, EPHB3, PRKAA1, KLHL35, MMP14,
CBLB, DDR2, PEX2, OXSR1, ADAM10, MMP2, MARK3, LUC7L, DYRK1B, CSK, MAP3K13, WBP2NL, PTPN1, CELSR1, MNAT1, ARNT, PRKAR1A, FANCL, CDKN1A, NKIRAS1, HMGB3, VCAM1, ARL13B, MBD3, ANAPC4,
BMPR1B, FOXO3, FKBP4, PIK3R2, LTBP2, GRSF1, TTK, ABI2, CSDE1, PEA15, PEG10, GPNMB, AAK1, PDCD10, CUL1, PIM3, RAB3B, IRX1, ADNP, UBE2E3, SERBP1, MYO1E, MGP, MKNK1, EPHB2,
PSEN1, PIAS1, CHRNA1, ZNF8, GAK, DYRK2, RHOU, MAPKAPK5, MCL1, BAMBI, BMP4, UBE2D1, CTTN, BMP10, ZAP70, SGK3, BTF3, CEBPB, PKD2, A2M, FRS2, SNX6, RPS6KA3, SOX15, COL6A3,
NCK1, UTRN, MAP3K1, CDC42BPB, CCDC88A, CDC42BPA, ADAM17, RHOJ, LTBP4, LEFTY1, EXT1, SPINT1, GFI1, SFRP2, ZIC3, MESP2, NEK6, PRKACG, KHDRBS1, RAB25, INPPL1, SMAD4, RAB6B, DVL3, HIF1A,
P2RX7, FABP9, BMP8A, ETNK2, E2F6, FGFRL1, SH3GLB1, CHMP3, THBS1, TBX18, EOMES, INHBB, ALS2, TLX2, RAB23, LDB1, SMAD7, DDR1, MSN, AKT1, POU5F1, AKT2, KIF3B, SALL1, AMELX,
GIT2, MEN1, BCAT1, EPHB4, TAF1, EPHA8, CTNNB1, MADD, TGFB1I1, CILK1, CSNK1A1, APBA1, MAPK8, CELF4, NFX1, BBS7, PPP3CA, LRRK2, ATP1A1, SPP1, GSK3B, MIXL1, SKP2, NAT8, RASL12,
INHBE, HNF1A, SPTBN1, RCC1, MAP3K4, AHR, CDK9, MAP4K4, CDKN2D, EPHA3, NOG, DCLK1, JUN, SHROOM3, HOMER1, OSR2, NR4A3, LYN, ITGA4, TAOK3, PCSK6, TRAF6, PHLDA3, SCYL3, SOX17,
PLEKHJ1, ONECUT1, OFD1, NKX2-1, SFN, CNNM4, MBNL1, P4HB, MTPN, HCK, ARFRP1, EPHA10, GDF5, NKX2-5, LGALS1, FKBP1B, TAX1BP1, ICMT, VCP, CITED2, P4HA2, STK38L, SMAD2, CSNK2A2, IRAK3,
GDF9, ALX1, KLF4, CREB1, CSNK1E, BBS2, GDF2, BCOR, PAK4, HEY2, GDF10, MSX1, PDE5A, FUT8, OVOL1, INPP5D, ANKRD50, CCNY, LAMB1, NPHP1, IGFBP4, UBE2L3, ATM, MUSK, YES1,
NCK2, SMARCA4, NRP1, PKDCC, GNA12, EIF2AK3, AP2B1, CASP7, AGGF1, PDE3A, ITGA8, FST, SMURF1, NCOA3, ADAMTS1, EGFR, GBX2, PPP1R2, DNM2, NOTCH1, GSK3A, FKBP1A, TENM4, TSC22D1, NFE2L1,
NUB1, SATB2, FRK, TGFB2, IGF1R, ZFYVE9, AHSG, CITED1, CDKN2A, RBP4, RPS27A, HDAC7, TRIB1, GRK5, MAP4K3, CAMK2G, BPNT2, TBXT, SOX2, VDR, DENND5A, PSMD4, CDK10, NRIP1, LEMD3,
TUFT1, TAB1, SRPK1, CCNB2, SF3B1, NEU2, ABI1, ILK, PSMD1, VEPH1, STMN3, LEF1, GSPT1, SP1, TEK, INTS2, LHFPL2, ABL2, PKN1, MYH9, FGF10, PEBP1, RBM15, DYRK3, BLOC1S5,
GNAS, PRNP, RPGRIP1L, PXK, MCC, IGFBP5, PDGFB, TXNRD1, CXADR, COL5A1, BRAP, MSTN, BAG4, VEGFA, RASD2, STUB1, DBF4, YWHAG, ESR1, WDR44, RXRA, HDAC6, PML, CDKN1B, TBX1,
HTRA1, PYGO2, RAP2A, GRAMD1A, KSR1, ALMS1, PTPRF, MRAS, SRPK2, BCAP31, YY1, SIN3A, SEMA3F, TGFBR2, ACTA1, HEXIM1, TFIP11, MTOR, XRCC4, ACAP2, MYOD1, GNA13, TEAD4, APBB2, PARD3,
PRKCQ, DVL2, MAPK8IP3, DYRK1A, GRK4, BCL6, PLXND1, MYOCD, GRB2, SUPT6H, MAST1, MAPK3, HTR2B, ARID5B, FBN1, ULK1, BTRC, APP, ANKIB1, CHEK1, ANKMY2, JUP, IRAK1, CSNK1G3, HLX,
DLL1, TBX5, SDCBP, ONECUT2, ABL1, MAPK1, ZBTB17, SOCS2, RAC1, PTPRK, THRB, MMP20, AXL, STX8, MINPP1, STK25, RHOA, USP39, NELL1, MERTK, RIPK1, PLAG1, NFKB1, HIPK1, FOXF1,
HDAC2, FOXC2, SIX1, MATK, FOXO4, STK39, SNAI2, EPB41L5, CENPF, HINFP, PARD6A, NCOR2, TSC1, ALOX15, PRKDC, TNC, CFH, BMP3, CSNK2A1, ADAM9, ERBB2, MAPKAPK2, STK38, CFL1, RIOX1,
LIMK2, NPTN, CRELD1, MAP3K3, MAN2A1, TRIM33, GDF11, TWSG1, BCL9, MEOX2, TCF7L1, PRKCA, PAFAH1B2, FTH1, WASF2, SHC1, SMO, KDR, CTSB, DUSP13B, ARRB2, MAP2K1, ALK, LAPTM4A, ULK2,
DISP1, HSF1, RPS6, STK16, FZD6, OSTN, TGFB1, TLK1, VGLL2, BBS5, ITGB3, DAPK3, BOC, RPA1, LMO4, NGFR, NR2F2, MAP3K7, JAK3, GRK6, WWTR1, CTR9, GREM2, HECTD1, MAP3K20,
SEMA3C, ITSN1, CASP3, CDKN3, DLX5, SPIRE2
